# Pbx1 (pre B cell leukemia homeobox 1)

Organism: Mus musculus
Source: RegNetwork

Targets (22):
Hoxc4 Pknox2 Hoxd4 Hoxa5 Smad2 Hoxc5 Hoxa10 Smad4 Hoxa1 Zfp593 Hoxd10 Hoxa9 Pknox1 Hoxc12 Smad3 Hoxa6 Meis1 Tcf21 Hoxb6 Meis2 Tlx1 Hoxb8
